Module: translation initiation (M227)
Species: Homo sapiens
Database: Blood transcription modules (Li and others, 2014)

Genes (10):
- ETFA (electron transfer flavoprotein subunit alpha)
- PSMD14 (proteasome 26S subunit, non-ATPase 14)
- COPS5 (COP9 signalosome subunit 5)
- NDUFA8 (NADH:ubiquinone oxidoreductase subunit A8)
- NUP37 (nucleoporin 37)
- EIF3J (eukaryotic translation initiation factor 3 subunit J)
- EIF2S2 (eukaryotic translation initiation factor 2 subunit beta)
- EIF4H (eukaryotic translation initiation factor 4H)
- METTL5 (methyltransferase 5, N6-adenosine)
- EIF2S1 (eukaryotic translation initiation factor 2 subunit alpha)
